Organism: Homo sapiens
Source: Orphanet rare diseases and associated genes

Associated genes (2):
- COQ7 (coenzyme Q7, hydroxylase): disease-causing germline mutation(s) (loss of function), PMID:31240163 PMID:28409910 PMID:26084283
- COQ9 (coenzyme Q9): disease-causing germline mutation(s), PMID:19375058

Disease: Encephalopathy-hypertrophic cardiomyopathy-renal tubular disease syndrome
Encephalopathy-hypertrophic cardiomyopathy-renal tubular disease syndrome is a rare mitochondrial disease due to a defect in coenzyme Q10 biosynthesis that manifests with a broad spectrum of signs and symptoms which may include: neonatal lactic acidosis, global developmental delay, tonus disorder, seizures, reduced spontaneous movements, ventricular hypertrophy, bradycardia, renal tubular dysfunction with massive lactic acid excretion in urine, severe biochemical defect of respiratory chain complexes II/III when assayed together and deficiency of coenzyme Q10 in skeletal muscle. Cerebral and cerebellar atrophy can be seen on magnetic resonance imaging and multiple choroid plexus cysts and symmetrical hyperechoic signal alterations in basal ganglia have been observed on ultrasound.
Identifier: ORPHA:319678
Parent terms: is a Mitochondrial disease with hypertrophic cardiomyopathy; is a Coenzyme Q10 deficiency
